GO term: centriolar satellite
Species: Bos taurus
Database: Gene Ontology annotations
Description: A small (70-100 nm) cytoplasmic granule that contains a number of centrosomal proteins; centriolar satellites traffic toward microtubule minus ends and are enriched near the centrosome.
Identifier: GO:0034451
Parent terms: is a cellular anatomical structure; part of centrosome
Aspect: cellular component
Evidence codes: IBA biological aspect of ancestor; IEA electronic annotation; ISS sequence or structural similarity

Genes annotated directly (8):
- CFAP263 (cilia and flagella associated protein 263): located in, ISS; IEA
- CEP290 (centrosomal protein 290): located in, IEA; ISS
- ODF2L (outer dense fiber of sperm tails 2 like): located in, IEA; ISS
- BBS4 (Bardet-Biedl syndrome 4): located in, IEA; ISS
- CSTPP1 (centriolar satellite-associated tubulin polyglutamylase complex regulator 1): is active in, IEA | located in, IEA
- CFAP53 (cilia and flagella associated protein 53): located in, ISS; IEA
- CCDC18 (coiled-coil domain containing 18): is active in, IBA
- TBC1D31 (TBC1 domain family member 31): located in, ISS; IEA

Genes annotated directly: located in, IEA (40):
ALDOA, ALDOB, BBS1, BBS2, BBS5, BBS9, CCDC112, CCDC14, CCDC61, CEP63, CEP68, CEP72, FAM184A, FLOT1, FNIP2, IFT74, KATNA1, KIRREL2, KRT18, LRRC49, MAP3K11, MCRS1, MIB1, NEK6, NR0B1,
PAX2, PCNT, PIK3R5, PLK1, RASSF7, SPAG5, SPAG9, SSX2IP, TEX9, TLN1, TMEM63A, TRAPPC14, TUBG2, WDR62, WDR90

Genes annotated directly: is active in, IBA | located in, IEA (8):
ZMYND10 CCDC13 PCM1 CEP131 SAXO6 C2CD3 KNSTRN KIAA0753
